Organism: Homo sapiens
Source: ChEA3 tissue library, innate immunity
Content: genes co-expressed with the factor in samples of this tissue

Co-expressed genes (300):
HOXA9, HOXA13, HOXC10, H3C3, BOD1L2, HOXA10, RP11-555K2.2, AC055876.1, HOXC5, GOLGA8M, BMI1, GLO1, GOLGA8R, GOLGA8N, RP11-578F21.10, ERLIN1, RP11-12A20.6, ADGRA2, HOXC4, IRX3, H3C2, LYST, UROC1, H2BC13, PDK1,
GFI1, CTSG, CLEC2B, MYB, RP11-382B18.5, HOXA3, CAB39L, MCIDAS, CLEC2A, PPARGC1A, PDCD6IPP2, H2BC17, RP11-578F21.13, RAB44, PDYN, CYP11B1, RNF220, H2AC13, NDUFB4P6, FDFT1, GOLGA8J, VCX3A, AC159540.14, ZNHIT1P1, H3C10,
ANKRD28, MEIS1, UHRF2P1, SETDB2, CCDC136, H2AC11, ANKRD27, H3C15, H3C14, AFF2, S100P, TSC22D3, RP11-162G10.1, KRT18P60, H2BC7, HOXC6, RP11-815J4.6, H2BC11, CTD-2566J3.2, TMEM247, CCDC144A, ANKRD30BL, H2BC5, COX8C, ZNF318,
COMMD3, CLTCL1, MYCBP2, PRTG, CCDC144BP, MKRN5P, PAQR6, AZU1, ANKRD36C, CUL7, CEP152, DENND3, GOLGA8Q, CCDC15, PRB4, H3C7, ACKR5, ARHGAP11A, SNRPGP14, H4C11, SLC25A12, ACP4, NXF3, MAP7D3, HOXA6,
OR52B4, ATP8B4, H2AC17, H2AC21, LL0XNC01-73E8.1, STAR, RP3-431A14.4, MRPL42P6, DHCR7, SOHLH2, TAX1BP1, RAB37, GALK2, USP32P1, KIZ, H2AC4, UNC79, RLIM, CTB-52I2.4, RPL23AP17, STK35, AL590762.10, CUL9, RP11-777B9.5, CTD-2540L5.9,
H2BC4, NKTR, SLC26A9, UBR2, TMC3, SPAG6, PRB2, MST1, HERC2P9, TLN2, SUGP2, FBXO9, RP11-632K20.7, VPS13A, ACSS1, STRCP1, FAM27E3, RP11-578F21.6, RP11-134N8.2, KLC4, FBXO10, ARHGAP8, VCX, PHF3, LMO1,
LINC03040, ATP8B3, ESYT2, NSMAF, GML, CTD-2010I16.1, MSRB3, MYSM1, ANKRD36, FLI1, H2BC14, AC104058.1, H2AC12, HPS4, KIF28P, ZBED6, EDEM3, INSR, MAPK12, SNRPEP9, RP11-30B1.1, VPS13C, GOLGA8O, SORL1, CREB3L2,
CEP192, ARIH1, PIWIL4, H4C2, FANCB, MID1IP1, SRSF11, TRPM7, ELOA3P, AK2, OLA1, TNN, RP11-75A9.3, CDCA7L, SMAD3, TAF1, ZC3H11A, NBPF9, ZNF33BP1, STARD9, TIGD1, CICP4, RNF39, H2BC21, KBTBD11,
DIAPH2, RP11-12A20.4, PHACTR3, MST1P2, MSH5, EIF4E3, GOLGA8S, CTC-432M15.3, ZDHHC20P1, TGM5, KCNJ13, SMC1B, SLC15A2, XK, SHPRH, RP11-403E24.1, RP11-568G11.4, PTAR1, LAMP5, MTR, RP11-534P19.1, SLC17A9, DCST2, ALDH18A1, RAB27B,
DLX1, WHAMMP2, NT5DC3, H2BC3, SYCP2, ALX4, TPX2, STAG2, AL590762.11, QTGAL, PRB3, RP11-332E19.1, HERC1, RP11-219A15.1, TBC1D20, CCDC14, IRF2BP2, RPL4, PDS5A, ZNF518A, RP11-1023L17.2, STXBP5L, ANAPC1, DNM1P46, UBR5,
HMBOX1, GPR79P, H4C9, USP48, ARMH1, ACSS2, BNIP3P42, FOXN4, RFX7, CCNG1, H3C13, H4C8, H1-2, RUSF1, H4C5, KLRF2, HLCS, SCMH1, RP11-114M5.1, RP4-814D15.1, TPP2, RP11-312P21.2, CAD, CST7, EIF3E,
L3MBTL1, RP11-548K12.6, PXK, UPF3B, IDI1, HERC2, DTWD1, RP11-439E19.6, ICE2, RNF24, NRXN3, DNHD1, RP11-329J18.4, RP11-226E21.4, CDCA4P4, RPS12P31, CHSY1, ZNF101P2, PPP3R1, ATM, PHKA2, COMMD3-BMI1, ELOA3BP, VCX3B, KCNN2

Transcription factor: HOXA11 (homeobox A11)
